microRNA set: YIPF2
Species: Homo sapiens
Database: miEAA, miRTarBase mature

microRNAs (22):
hsa-miR-149-3p hsa-miR-16-5p hsa-miR-1914-3p hsa-miR-3197 hsa-miR-340-5p hsa-miR-34a-5p hsa-miR-3648 hsa-miR-4651 hsa-miR-4706 hsa-miR-4728-5p hsa-miR-4749-5p hsa-miR-5194 hsa-miR-608 hsa-miR-663b hsa-miR-6738-5p hsa-miR-6777-5p hsa-miR-6782-5p hsa-miR-6785-5p hsa-miR-6825-5p hsa-miR-6883-5p hsa-miR-6889-5p hsa-miR-874-5p
